# Orthostatic Hypotension 2

Organism: Rattus norvegicus
Source: Rat Genome Database disease ontology annotations
Evidence codes: ISO sequence orthology

An autosomal recessive disorder characterized by severe orthostatic hypotension, recurrent hypoglycemia, and low norepinephrine levels. The disorder has onset in infancy or early childhood. The disorder results from a defect in the biosynthesis of norepinephrine from dopamine due to a cofactor deficiency.

Genes annotated directly (1):
- Cyb561 (cytochrome b-561): ISO from ClinVar; ISO from OMIM

Identifier: DOID:9009252
Synonyms: ORTHYP2
Parent terms: is a Orthostatic Hypotension
